Organism: Caenorhabditis elegans
Source: Alliance of Genome Resources curated wild-type expression (part 10 of 18)
Further genes annotated only to more specific terms: 1231

Genes expressed here, continued:
- sod-1: (Nematoda Life Stage, in situ reporter) PMID:19056880
- nipi-3: (Nematoda Life Stage, expression assay) PMID:27927209; (larva Ce, in situ reporter) PMID:15338614; 1 more
- ftt-2: (L4 larva Ce, northern) PMID:9171285; (adult Ce, northern) PMID:9171285; 7 more
- ttr-51: (adult Ce, RNA in situ) PMID:16854972
- F34H10.4: (adult Ce, in situ reporter) PMID:15338614; (larva Ce, in situ reporter) PMID:15338614
- ckb-2: (larva Ce, in situ reporter) PMID:15338614; (adult Ce, in situ reporter) PMID:15338614
- srab-4 (Serpentine Receptor, class AB (Class A-like)): (larva Ce, in situ reporter) PMID:15338614; (adult Ce, in situ reporter) PMID:15338614
- pudl-1: (Nematoda Life Stage, in situ reporter) PMID:23799143
- klp-18: (L2 larva Ce, immunohistochemistry) PMID:12937278; (L3 larva Ce, immunohistochemistry) PMID:12937278; 5 more
- klp-19: (Nematoda Life Stage, immunohistochemistry) PMID:15452142; (adult Ce, immunohistochemistry) PMID:15452142; 1 more
- msp-45: (Nematoda Life Stage, immunohistochemistry) PMID:15975936
- spp-1: (adult Ce, RT-PCR) PMID:18221392; (L4 larva Ce, RT-PCR) PMID:18221392
- pph-5: (L2 larva Ce, in situ reporter) PMID:21878498; (L3 larva Ce, in situ reporter) PMID:21878498; 7 more
- kcc-3: (Nematoda Life Stage, in situ reporter) PMID:27062922
- abcf-1: (adult Ce, in situ reporter) PMID:15338614; (larva Ce, in situ reporter) PMID:15338614
- dnj-24: (Nematoda Life Stage, in situ reporter) PMID:21611156
- sre-52: (adult Ce, in situ reporter) PMID:15338614; (larva Ce, in situ reporter) PMID:15338614
- div-1: (elongating embryo Ce, in situ reporter) PMID:29775245; (enclosing embryo Ce, in situ reporter) PMID:29775245; 4 more
- unc-75: (elongating embryo Ce, in situ reporter) PMID:12906792; (L3 larva Ce, in situ reporter) PMID:12906792; 8 more
- ptc-3: (L3 larva Ce, in situ reporter) PMID:21215260; (adult Ce, in situ reporter) PMID:21215260; 5 more
- C27F2.10 (PCI domain-containing protein 2 homolog): (adult Ce, in situ reporter) PMID:15338614; (larva Ce, in situ reporter) PMID:15338614
- gskl-1: (Nematoda Life Stage, expression assay) PMID:35635101
- ampd-1: (larva Ce, in situ reporter) PMID:15338614; (adult Ce, in situ reporter) PMID:15338614
- mef-2: (1.5-fold embryo Ce, immunohistochemistry) PMID:10882527; (L2 larva Ce, immunohistochemistry) PMID:10882527; 14 more
- vps-33.2 (Vacuolar protein sorting-associated protein 33B): (Nematoda Life Stage, in situ reporter) PMID:25273556; (Nematoda Life Stage, in situ reporter) PMID:27558849
- galt-1: (Nematoda Life Stage, in situ reporter) PMID:19858195
- snx-1: (L3 larva Ce, in situ reporter) PMID:20133524; (Nematoda Life Stage, in situ reporter) PMID:19763082; 11 more
- efk-1: (embryo Ce, in situ reporter) PMID:11997343
- sre-16: (larva Ce, in situ reporter) PMID:15338614; (adult Ce, in situ reporter) PMID:15338614
- plp-1: (Nematoda Life Stage, in situ reporter) PMID:16267406; (Nematoda Life Stage, in situ reporter) PMID:33051256; 6 more
- hyl-2: (L3 larva Ce, in situ reporter) PMID:19372430; (L4 larva Ce, in situ reporter) PMID:19372430; 3 more
- ZC373.5: (adult Ce, in situ reporter) PMID:15338614; (larva Ce, in situ reporter) PMID:15338614
- pfd-2: (Nematoda Life Stage, in situ reporter) PMID:21611156
- grd-15: (adult Ce, in situ reporter) PMID:15338614; (larva Ce, in situ reporter) PMID:15338614
- ttm-1: (Nematoda Life Stage, in situ reporter) PMID:23717214
- lst-6: (larva Ce, in situ reporter) PMID:15338614; (adult Ce, in situ reporter) PMID:15338614
- R09A8.5: (L1 larva Ce, in situ reporter) PMID:11997343; (embryo Ce, in situ reporter) PMID:11997343; 4 more
- try-1: (adult Ce, RNA in situ) PMID:16854972
- ccep-290: (Nematoda Life Stage, in situ reporter) PMID:26982032
- coh-1: (L1 larva Ce, immunohistochemistry) PMID:12808038; (elongating embryo Ce, immunohistochemistry) PMID:12808038; 11 more
- srj-24: (larva Ce, in situ reporter) PMID:15338614; (adult Ce, in situ reporter) PMID:15338614
- unc-41: (Nematoda Life Stage, immunohistochemistry) PMID:22808098; (adult Ce, in situ reporter) PMID:15338614; 2 more
- nobh-1: (Nematoda Life Stage, in situ reporter) PMID:21611156
- flp-1: (all stages Ce, RT-PCR) PMID:9685599; (Nematoda Life Stage, immunohistochemistry) PMID:12657671
- mir-360: (elongating embryo Ce, in situ reporter) PMID:18981266; (L2 larva Ce, in situ reporter) PMID:18981266; 5 more
- fbxa-128: (L2 larva Ce, in situ reporter) PMID:11997343; (L4 larva Ce, in situ reporter) PMID:11997343; 3 more
- ekl-4: (L4 larva Ce, in situ reporter) PMID:17244357; (L2 larva Ce, in situ reporter) PMID:17244357; 4 more
- hrpr-1: (L3 larva Ce, immunohistochemistry) PMID:15265690; (fully-elongated embryo Ce, immunohistochemistry) PMID:15265690; 8 more
- clec-159: (adult Ce, in situ reporter) PMID:15338614; (larva Ce, in situ reporter) PMID:15338614
- ver-1: (L2 larva Ce, in situ reporter) PMID:12161275; (L3 larva Ce, in situ reporter) PMID:12161275; 5 more
- unc-54: (Nematoda Life Stage, immunohistochemistry) PMID:6352051; (L1 larva Ce, immunohistochemistry) PMID:11997343; 20 more
- mdt-6: (adult Ce, in situ reporter) PMID:15338614; (larva Ce, in situ reporter) PMID:15338614
- far-4: (L4 larva Ce, expression assay) PMID:12502713
- prde-1: (Nematoda Life Stage, expression assay) PMID:29567645; (Nematoda Life Stage, immunohistochemistry) PMID:24696457
- enri-1: (Nematoda Life Stage, expression assay) PMID:32348780
- pdl-1: (larva Ce, in situ reporter) PMID:15338614; (adult Ce, in situ reporter) PMID:15338614
- asp-1: (fully-elongated embryo Ce, immunohistochemistry) PMID:10854422; (Nematoda Life Stage, immunohistochemistry) PMID:10854422; 13 more
- soap-1: (adult Ce, in situ reporter) PMID:15338614; (larva Ce, in situ reporter) PMID:15338614
- sru-38: (adult Ce, in situ reporter) PMID:15338614; (larva Ce, in situ reporter) PMID:15338614; 2 more
- tsct-1: (fully-elongated embryo Ce, in situ reporter) PMID:17244357; (L3 larva Ce, in situ reporter) PMID:17244357; 5 more
- rund-1: (Nematoda Life Stage, in situ reporter) PMID:24698274; (adult Ce, in situ reporter) PMID:15338614; 1 more
- lin-24: (larva Ce, in situ reporter) PMID:15338614; (adult Ce, in situ reporter) PMID:15338614
- mdf-2 (HORMA domain-containing protein;Mitotic spindle assembly checkpoint protein MAD2A): (Nematoda Life Stage, in situ reporter) PMID:19109417; (embryo Ce, immunohistochemistry) PMID:10587648; 4 more
- arl-13: (Nematoda Life Stage, in situ reporter) PMID:33005885; (larva Ce, in situ reporter) PMID:15338614; 7 more
- mir-248: (L2 larva Ce, RT-PCR) PMID:23599497; (embryo Ce, RT-PCR) PMID:23599497; 10 more
- mir-786: (L3 larva Ce, in situ reporter) PMID:18981266; (adult Ce, in situ reporter) PMID:18981266; 3 more
- lmp-1: (Nematoda Life Stage, immunohistochemistry) PMID:10862717; (Nematoda Life Stage, in situ reporter) PMID:16636145; 6 more
- unc-116: (adult Ce, in situ reporter) PMID:15338614; (Nematoda Life Stage, in situ reporter) PMID:24360545; 3 more
- dgtr-1: (adult Ce, in situ reporter) PMID:21611156; (adult Ce, in situ reporter) PMID:15338614; 3 more
- mct-6: (larva Ce, in situ reporter) PMID:15338614; (adult Ce, in situ reporter) PMID:15338614
- daf-11: (Nematoda Life Stage, in situ reporter) PMID:10790386; (adult Ce, in situ reporter) PMID:10790386; 1 more
- C09E9.1: (larva Ce, in situ reporter) PMID:15338614; (adult Ce, in situ reporter) PMID:15338614
- tcc-1: (Nematoda Life Stage, in situ reporter) PMID:23699393; (all stages Ce, in situ reporter) PMID:23699393
- parg-1: (larva Ce, in situ reporter) PMID:15338614; (Nematoda Life Stage, western) PMID:32978394; 4 more
- oga-1: (L3 larva Ce, in situ reporter) PMID:11997343; (L1 larva Ce, in situ reporter) PMID:11997343; 5 more
- nlp-21 (Neuropeptide-Like Protein): (embryo Ce, in situ reporter) PMID:11717458; (embryo Ce, in situ reporter) PMID:17612406; 1 more
- lin-37 (uncharacterized protein): (L1 larva Ce, immunohistochemistry) PMID:17075059; (L2 larva Ce, immunohistochemistry) PMID:17075059; 5 more
- srg-62: (adult Ce, in situ reporter) PMID:15338614; (larva Ce, in situ reporter) PMID:15338614
- ndub-5: (adult Ce, in situ reporter) PMID:11997343; (L2 larva Ce, in situ reporter) PMID:11997343; 3 more
- srz-67: (larva Ce, in situ reporter) PMID:15338614; (adult Ce, in situ reporter) PMID:15338614
- ngat-1: (L4 larva Ce, in situ reporter) PMID:11997343; (adult Ce, in situ reporter) PMID:11997343; 3 more
- sups-1: (Nematoda Life Stage, expression assay) PMID:32005655
- ceh-57: (L1 larva Ce, in situ reporter) PMID:17244357; (L2 larva Ce, in situ reporter) PMID:17244357; 7 more
- kin-20: (larva Ce, RT-PCR) PMID:29880558; (L1 larva Ce, in situ reporter) PMID:15691769; 12 more
- mec-12: (embryo Ce, in situ reporter) PMID:17612406; (larva Ce, in situ reporter) PMID:15338614; 3 more
- tpst-1: (L2 larva Ce, in situ reporter) PMID:15620690; (L4 larva Ce, in situ reporter) PMID:15620690; 5 more
- clip-1: (L4 larva Ce, in situ reporter) PMID:21740898; (embryo Ce, in situ reporter) PMID:21740898; 4 more
- hgrs-1 (Hepatocyte growth factor-regulated tyrosine kinase substrate): (L3 larva Ce, immunohistochemistry) PMID:15998324; (adult Ce, immunohistochemistry) PMID:15998324; 9 more
- plst-1: (Nematoda Life Stage, expression assay) PMID:28400443
- hsp-3 (Heat shock 70 kDa protein C): (adult Ce, in situ reporter) PMID:15338614; (L1 larva Ce, RNA in situ) PMID:16854972; 6 more
- abce-1: (L4 larva Ce, in situ reporter) PMID:15351708; (L2 larva Ce, in situ reporter) PMID:15351708; 6 more
- ttc-36: (adult Ce, in situ reporter) PMID:15338614; (larva Ce, in situ reporter) PMID:15338614
- fln-1: (L4 larva Ce, in situ reporter) PMID:20707996; (Nematoda Life Stage, in situ reporter) PMID:20707996; 3 more
- ZK550.6: (embryo Ce, in situ reporter) PMID:17244357; (L3 larva Ce, in situ reporter) PMID:17244357; 4 more
- srab-9: (adult Ce, in situ reporter) PMID:15338614; (larva Ce, in situ reporter) PMID:15338614
- unc-50: (adult Ce, RNA in situ) PMID:16854972; (Nematoda Life Stage, in situ reporter) PMID:17853888
- hpo-9: (Nematoda Life Stage, in situ reporter) PMID:35134179; (larva Ce, in situ reporter) PMID:15338614
- zim-1: (Nematoda Life Stage, immunohistochemistry) PMID:17141157
- hlh-12 (Helix-loop-helix protein hlh-12): (Nematoda Life Stage, in situ reporter) PMID:17588558; (L2 larva Ce, in situ reporter) PMID:17588558; 3 more
- T26A8.4: (Nematoda Life Stage, in situ reporter) PMID:32550389; (adult Ce, in situ reporter) PMID:32550389
- gei-18: (L3 larva Ce, in situ reporter) PMID:11997343; (L2 larva Ce, in situ reporter) PMID:11997343; 4 more
- unc-49: (Nematoda Life Stage, in situ reporter) PMID:10377345; (Nematoda Life Stage, in situ reporter) PMID:12684444; 1 more
- dyf-18: (adult Ce, in situ reporter) PMID:15338614; (adult Ce, in situ reporter) PMID:21740898; 9 more
- rga-3: (L1 larva Ce, in situ reporter) PMID:11997343; (Nematoda Life Stage, in situ reporter) PMID:17848508; 6 more
- dyf-6: (L1 larva Ce, in situ reporter) PMID:16648645; (Nematoda Life Stage, in situ reporter) PMID:16648645; 4 more
- cyb-2.1: (adult Ce, RNA in situ) PMID:16854972
- wht-2: (adult Ce, in situ reporter) PMID:15338614; (larva Ce, in situ reporter) PMID:15338614; 1 more
- phip-1: (L3 larva Ce, in situ reporter) PMID:12468887; (adult Ce, in situ reporter) PMID:15338614; 1 more
- wrn-1: (Nematoda Life Stage, immunohistochemistry) PMID:15115755; (L1 larva Ce, immunohistochemistry) PMID:15115755; 7 more
- tax-6 (Serine/threonine-protein phosphatase 2B catalytic subunit): (fully-elongated embryo Ce, immunohistochemistry) PMID:12221132; (1.5-fold embryo Ce, in situ reporter) PMID:12221132; 31 more
- cah-3: (L2 larva Ce, RT-PCR) PMID:20842438; (dauer larva Ce, RT-PCR) PMID:20842438; 7 more
- cyp-35A3: (L3 larva Ce, in situ reporter) PMID:17499272; (adult Ce, in situ reporter) PMID:17499272; 3 more
- alh-10: (larva Ce, in situ reporter) PMID:15338614; (adult Ce, in situ reporter) PMID:15338614
- wrt-9: (adult Ce, in situ reporter) PMID:17076889; (L3 larva Ce, in situ reporter) PMID:17076889; 4 more
- fbxc-58: (all stages Ce, in situ reporter) PMID:30589496
- rab-28: (Nematoda Life Stage, in situ reporter) PMID:27930654; (Nematoda Life Stage, in situ reporter) PMID:32101165
- msp-42: (Nematoda Life Stage, immunohistochemistry) PMID:15975936
- mir-35 (ncRNA): (L4 larva Ce, in situ reporter) PMID:18981266; (L3 larva Ce, in situ reporter) PMID:18981266; 16 more
- C09B8.4: (embryo Ce, RNA in situ) PMID:16854972
- pqe-1: (adult Ce, in situ reporter) PMID:15338614; (Nematoda Life Stage, in situ reporter) PMID:12486229; 1 more
- lin-26: (fully-elongated embryo Ce, in situ reporter) PMID:14732406; (3-fold embryo Ce, in situ reporter) PMID:14732406; 19 more
- mcm-2: (Nematoda Life Stage, immunohistochemistry) PMID:22249291; (L3 larva Ce, in situ reporter) PMID:11997343; 8 more
- tdc-1: (Nematoda Life Stage, immunohistochemistry) PMID:15848803; (Nematoda Life Stage, in situ reporter) PMID:22901814
- tomm-40: (larva Ce, in situ reporter) PMID:15338614; (adult Ce, in situ reporter) PMID:15338614; 1 more
- dgat-2: (Nematoda Life Stage, in situ reporter) PMID:27261001
- ins-18: (L3 larva Ce, western) PMID:10873623; (fully-elongated embryo Ce, in situ reporter) PMID:11274053; 16 more
- nhr-44: (elongating embryo Ce, in situ reporter) PMID:17244357; (adult Ce, in situ reporter) PMID:17244357; 5 more
- tab-1: (L4 larva Ce, in situ reporter) PMID:17244357; (embryo Ce, in situ reporter) PMID:17244357; 4 more
- ola-1: (adult Ce, in situ reporter) PMID:15338614; (adult Ce, in situ reporter) PMID:21611156; 3 more
- nhr-237: (L1 larva Ce, in situ reporter) PMID:17244357; (L4 larva Ce, in situ reporter) PMID:17244357; 6 more
- lelo-2: (adult Ce, RNA in situ) PMID:16854972; (embryo Ce, RNA in situ) PMID:16854972
- C01G10.7: (adult Ce, in situ reporter) PMID:15338614; (larva Ce, in situ reporter) PMID:15338614
- kbp-5: (Nematoda Life Stage, in situ reporter) PMID:15371340
- coq-3: (larva Ce, in situ reporter) PMID:15338614; (adult Ce, in situ reporter) PMID:15338614
- unc-57: (adult Ce, in situ reporter) PMID:15338614; (Nematoda Life Stage, in situ reporter) PMID:17115039; 2 more
- set-32: (embryo Ce, in situ reporter) PMID:36125117; (Nematoda Life Stage, in situ reporter) PMID:36125117
- gpx-5: (larva Ce, in situ reporter) PMID:15338614; (adult Ce, in situ reporter) PMID:15338614
- srd-23: (Nematoda Life Stage, in situ reporter) PMID:24646679; (Nematoda Life Stage, in situ reporter) PMID:18477458; 1 more
- F48G7.10: (larva Ce, in situ reporter) PMID:15338614; (adult Ce, in situ reporter) PMID:15338614
- vhl-1: (embryo Ce, in situ reporter) PMID:18587389
- pho-14: (L4 larva Ce, in situ reporter) PMID:17848203; (fully-elongated embryo Ce, in situ reporter) PMID:17848203; 7 more
- elt-1: (Nematoda Life Stage, in situ reporter) PMID:22901814; (Nematoda Life Stage, in situ reporter) PMID:16303852; 2 more
- unc-84: (Nematoda Life Stage, immunohistochemistry) PMID:11907270; (postembryonic Ce, in situ reporter) PMID:10375507; 10 more
- srab-11: (larva Ce, in situ reporter) PMID:15338614; (adult Ce, in situ reporter) PMID:15338614
- fkh-3: (blastula embryo Ce, in situ reporter) PMID:12568714; (enclosing embryo Ce, in situ reporter) PMID:17244357; 3 more
- srh-87: (larva Ce, in situ reporter) PMID:15338614; (adult Ce, in situ reporter) PMID:15338614
- unc-4: (adult Ce, in situ reporter) PMID:24348272; (adult Ce, in situ reporter) PMID:17244357; 11 more
- arx-4: (larva Ce, in situ reporter) PMID:15338614; (adult Ce, in situ reporter) PMID:15338614
- eri-12: (Nematoda Life Stage, in situ reporter) PMID:21611156
- rab-3: (Nematoda Life Stage, in situ reporter) PMID:29925517; (Nematoda Life Stage, in situ reporter) PMID:24373971; 4 more
- snt-1 (C2 domain-containing protein;Synaptotagmin-1): (Nematoda Life Stage, in situ reporter) PMID:17321753; (adult Ce, immunohistochemistry) PMID:8391930
- parp-1: (L4 larva Ce, northern) PMID:12145714; (adult Ce, northern) PMID:12145714; 1 more
- dnc-5 (Dynactin subunit 5): (adult Ce, in situ reporter) PMID:15338614; (larva Ce, in situ reporter) PMID:15338614
- srh-15: (adult Ce, in situ reporter) PMID:15338614; (larva Ce, in situ reporter) PMID:15338614
- clp-6: (L2 larva Ce, in situ reporter) PMID:22479198; (L4 larva Ce, in situ reporter) PMID:22479198; 3 more
- F47B8.8: (adult Ce, in situ reporter) PMID:7581455
- fat-5: (L3 larva Ce, in situ reporter) PMID:16839188; (L2 larva Ce, in situ reporter) PMID:16839188; 3 more
- cln-3.1: (larva Ce, in situ reporter) PMID:15338614; (L1 larva Ce, in situ reporter) PMID:16435200; 6 more
- fkh-2: (Nematoda Life Stage, in situ reporter) PMID:17510633; (Nematoda Life Stage, in situ reporter) PMID:22901814; 6 more
- hid-1: (Nematoda Life Stage, in situ reporter) PMID:21115972; (L1 larva Ce, in situ reporter) PMID:11997343; 7 more
- ssu-1 (Sulfotransferase ssu-1): (dauer larva Ce, RT-PCR) PMID:16567400; (L4 larva Ce, RT-PCR) PMID:16567400; 5 more
- ldh-1: (adult Ce, in situ reporter) PMID:15338614; (larva Ce, in situ reporter) PMID:15338614
- ant-1.2: (Nematoda Life Stage, in situ reporter) PMID:18498090; (L1 larva Ce, in situ reporter) PMID:18498090; 6 more
- pct-1: (Nematoda Life Stage, in situ reporter) PMID:20510931
- cbp-1: (L3 larva Ce, in situ reporter) PMID:24811939; (blastula embryo Ce, immunohistochemistry) PMID:9531533; 8 more
- srb-12: (larva Ce, in situ reporter) PMID:15338614; (adult Ce, in situ reporter) PMID:15338614
- dpy-23: (Nematoda Life Stage, in situ reporter) PMID:23696751; (Nematoda Life Stage, in situ reporter) PMID:25788288; 5 more
- arx-1: (Nematoda Life Stage, immunohistochemistry) PMID:12640035; (embryo Ce, immunohistochemistry) PMID:12640035
- jmjd-1.2: (Nematoda Life Stage, immunohistochemistry) PMID:29491442; (Nematoda Life Stage, immunohistochemistry) PMID:28126843
- smp-2: (fully-elongated embryo Ce, in situ reporter) PMID:11959817; (adult Ce, in situ reporter) PMID:11959817; 8 more
- tbx-11 (Putative T-box protein 11): (Nematoda Life Stage, in situ reporter) PMID:22901814
- cdt-1: (Nematoda Life Stage, in situ reporter) PMID:24924309; (Nematoda Life Stage, expression assay) PMID:35192608; 6 more
- nsy-4: (larva Ce, in situ reporter) PMID:16880124; (fully-elongated embryo Ce, in situ reporter) PMID:16880124; 5 more
- yju-2: (larva Ce, in situ reporter) PMID:15338614; (adult Ce, in situ reporter) PMID:15338614
- hal-2: (Nematoda Life Stage, immunohistochemistry) PMID:22912597
- srz-1: (larva Ce, in situ reporter) PMID:15338614
- frm-1 (Moesin/ezrin/radixin homolog 1): (L3 larva Ce, immunohistochemistry) PMID:21448586; (L2 larva Ce, in situ reporter) PMID:21448586; 10 more
- W08E12.7 (Peptidase M24 domain-containing protein): (L3 larva Ce, in situ reporter) PMID:17244357; (L4 larva Ce, in situ reporter) PMID:17244357; 4 more
- miz-1: (larva Ce, in situ reporter) PMID:15338614; (adult Ce, in situ reporter) PMID:15338614
- phlp-2: (embryo Ce, in situ reporter) PMID:11997343; (adult Ce, in situ reporter) PMID:11997343; 4 more
- col-13 (Cuticle collagen 13): (L4 larva Ce, expression assay) PMID:2983191; (adult Ce, northern) PMID:2379819; 8 more
- sydn-1: (Nematoda Life Stage, in situ reporter) PMID:20530551
- R119.3: (Nematoda Life Stage, in situ reporter) PMID:21611156
- let-765 (Protein strawberry notch homolog): (enclosing embryo Ce, in situ reporter) PMID:20230814; (L1 larva Ce, in situ reporter) PMID:20230814; 8 more
- his-44: (larva Ce, in situ reporter) PMID:15338614; (adult Ce, in situ reporter) PMID:15338614
- nlr-1: (larva Ce, in situ reporter) PMID:15338614; (L4 larva Ce, in situ reporter) PMID:21055481; 5 more
- cpn-3: (Nematoda Life Stage, in situ reporter) PMID:21611156
- wnk-1: (L1 larva Ce, in situ reporter) PMID:11997343; (L3 larva Ce, in situ reporter) PMID:11997343; 4 more
- tbx-39: (embryo Ce, in situ reporter) PMID:17244357; (L3 larva Ce, in situ reporter) PMID:17244357; 4 more
- clec-38: (L4 larva Ce, in situ reporter) PMID:18434533; (adult Ce, in situ reporter) PMID:18434533; 4 more
- rgef-1 (Ras guanyl-releasing protein 3): (adult Ce, in situ reporter) PMID:11493519; (elongating embryo Ce, in situ reporter) PMID:11493519; 6 more
- tgt-2: (adult Ce, in situ reporter) PMID:15338614; (larva Ce, in situ reporter) PMID:15338614
- tsp-7: (larva Ce, in situ reporter) PMID:17612406; (embryo Ce, in situ reporter) PMID:17612406
- tns-1: (Nematoda Life Stage, in situ reporter) PMID:21611156; (adult Ce, in situ reporter) PMID:15338614; 3 more
- mir-77: (L4 larva Ce, RT-PCR) PMID:23599497; (L4 larva Ce, northern) PMID:12672692; 6 more
- glt-6: (3-fold embryo Ce, in situ reporter) PMID:11997343; (L2 larva Ce, in situ reporter) PMID:11997343; 5 more
- unc-71: (Nematoda Life Stage, in situ reporter) PMID:12783787; (L2 larva Ce, immunohistochemistry) PMID:8970152; 13 more
- unc-2: (larva Ce, in situ reporter) PMID:15338614; (1.5-fold embryo Ce, in situ reporter) PMID:12878695; 14 more
- ipla-6: (adult Ce, in situ reporter) PMID:15338614; (larva Ce, in situ reporter) PMID:15338614
- R31.2: (Nematoda Life Stage, in situ reporter) PMID:21611156
- nhr-62: (adult Ce, in situ reporter) PMID:17244357; (embryo Ce, in situ reporter) PMID:17244357; 5 more
- acr-2: (Nematoda Life Stage, in situ reporter) PMID:23516296; (Nematoda Life Stage, immunohistochemistry) PMID:23516296; 13 more
- ints-6: (embryo Ce, immunohistochemistry) PMID:16914495; (Nematoda Life Stage, in situ reporter) PMID:30807579; 7 more
- fem-2: (all stages Ce, northern) PMID:8534913
- sra-13: (Nematoda Life Stage, in situ reporter) PMID:12736202; (adult Ce, in situ reporter) PMID:15338614; 1 more
- srz-27: (larva Ce, in situ reporter) PMID:15338614; (adult Ce, in situ reporter) PMID:15338614
- ugt-58: (adult Ce, in situ reporter) PMID:15338614; (larva Ce, in situ reporter) PMID:15338614
- arx-5: (Nematoda Life Stage, in situ reporter) PMID:21611156; (blastula embryo Ce, immunohistochemistry) PMID:19889970; 1 more
- bec-1: (L4 larva Ce, in situ reporter) PMID:16111945; (L4 larva Ce, northern) PMID:16111945; 15 more
- cex-1: (adult Ce, in situ reporter) PMID:15338614; (larva Ce, in situ reporter) PMID:15338614
- cut-5 (Cuticlin-5): (fully-elongated embryo Ce, in situ reporter) PMID:15936343; (dauer larva Ce, in situ reporter) PMID:15936343
- msp-58: (Nematoda Life Stage, immunohistochemistry) PMID:15975936
- ztf-3: (L2 larva Ce, in situ reporter) PMID:16777607; (L2 larva Ce, in situ reporter) PMID:17244357; 15 more
- unc-39: (L4 larva Ce, in situ reporter) PMID:17244357; (L4 larva Ce, in situ reporter) PMID:15282156; 12 more
- ifc-1: (L1 larva Ce, immunohistochemistry) PMID:15540462; (comma embryo Ce, immunohistochemistry) PMID:15540462; 10 more
- xrn-2 (5'-3' exoribonuclease 2 homolog): (L4 larva Ce, in situ reporter) PMID:16122351; (adult Ce, in situ reporter) PMID:16122351; 5 more
- mig-15: (L2 larva Ce, in situ reporter) PMID:11967148; (adult Ce, in situ reporter) PMID:11967148; 3 more
- chca-1: (Nematoda Life Stage, in situ reporter) PMID:29784876
- gei-1: (adult Ce, in situ reporter) PMID:15338614; (larva Ce, in situ reporter) PMID:15338614
- pkc-1: (Nematoda Life Stage, in situ reporter) PMID:16049479; (Nematoda Life Stage, immunohistochemistry) PMID:8132661; 2 more
- mir-359: (L4 larva Ce, in situ reporter) PMID:18981266; (L2 larva Ce, in situ reporter) PMID:18981266; 3 more
- pqbp-1.1: (L3 larva Ce, in situ reporter) PMID:19119319; (L4 larva Ce, in situ reporter) PMID:19119319; 6 more
- grd-8: (larva Ce, in situ reporter) PMID:15338614
- tram-1: (Nematoda Life Stage, in situ reporter) PMID:12006669
- glb-26: (adult Ce, RT-PCR) PMID:17916248; (L2 larva Ce, RT-PCR) PMID:17916248; 6 more
- C05C10.5: (adult Ce, RNA in situ) PMID:16854972
- efn-2: (embryo Ce, in situ reporter) PMID:23979582
- rpsa-1: (larva Ce, in situ reporter) PMID:15338614; (adult Ce, in situ reporter) PMID:15338614
- rnp-8: (L1 larva Ce, western) PMID:19460348; (L3 larva Ce, western) PMID:19460348; 11 more
- pgrn-1: (L2 larva Ce, in situ reporter) PMID:21368173; (fully-elongated embryo Ce, in situ reporter) PMID:21368173; 7 more
- cki-2: (adult Ce, immunohistochemistry) PMID:21822213; (gastrulating embryo Ce, in situ reporter) PMID:12885569; 8 more
- ptb-1: (adult Ce, in situ reporter) PMID:15338614; (larva Ce, in situ reporter) PMID:15338614
- nhr-267 (Nuclear receptor domain-containing protein): (larva Ce, in situ reporter) PMID:15338614
- ifb-2: (1.5-fold embryo Ce, immunohistochemistry) PMID:15540462; (bean embryo Ce, immunohistochemistry) PMID:15540462; 11 more
- his-61: (adult Ce, in situ reporter) PMID:15338614; (larva Ce, in situ reporter) PMID:15338614
- cysl-1: (Nematoda Life Stage, in situ reporter) PMID:21611156; (L2 larva Ce, in situ reporter) PMID:22405203; 5 more
- sdha-1: (larva Ce, in situ reporter) PMID:15338614; (adult Ce, in situ reporter) PMID:15338614
- mig-18: (Nematoda Life Stage, in situ reporter) PMID:24318535
- sma-4: (L2 larva Ce, in situ reporter) PMID:17244357; (L1 larva Ce, in situ reporter) PMID:17244357; 4 more
- obr-3: (adult Ce, in situ reporter) PMID:11473578; (larva Ce, in situ reporter) PMID:11473578
- lys-8: (L1 larva Ce, in situ reporter) PMID:11997343; (L2 larva Ce, in situ reporter) PMID:11997343; 4 more
- git-1: (Nematoda Life Stage, in situ reporter) PMID:17115039; (larva Ce, in situ reporter) PMID:15338614; 2 more
- gda-2: (larva Ce, in situ reporter) PMID:15338614; (adult Ce, in situ reporter) PMID:15338614
- kap-1: (Nematoda Life Stage, immunohistochemistry) PMID:9950681; (adult Ce, in situ reporter) PMID:15338614; 4 more
- mir-235: (fully-elongated embryo Ce, in situ reporter) PMID:18981266; (L2 larva Ce, northern) PMID:12672692; 19 more
- lin-46: (Nematoda Life Stage, in situ reporter) PMID:15073154
- srp-1 (Serpin domain-containing protein): (Nematoda Life Stage, in situ reporter) PMID:21611156; (larva Ce, in situ reporter) PMID:15338614; 3 more
- H10E21.1: (L1 larva Ce, in situ reporter) PMID:11997343; (embryo Ce, in situ reporter) PMID:11997343; 2 more
- F53A9.1: (larva Ce, in situ reporter) PMID:15338614; (adult Ce, in situ reporter) PMID:15338614
- tpi-1: (Nematoda Life Stage, in situ reporter) PMID:21611156
- klu-1: (adult Ce, in situ reporter) PMID:15338614; (larva Ce, in situ reporter) PMID:15338614
- hsp-12.6: (L1 larva Ce, immunohistochemistry) PMID:11001875; (Nematoda Life Stage, immunohistochemistry) PMID:11001875; 3 more
- gskl-2 (Protein kinase domain-containing protein): (Nematoda Life Stage, expression assay) PMID:35635101; (Nematoda Life Stage, in situ reporter) PMID:16049479
- ceh-41 (Homeobox domain-containing protein): (adult Ce, in situ reporter) PMID:17244357; (embryo Ce, in situ reporter) PMID:17244357; 4 more
- his-25: (Nematoda Life Stage, in situ reporter) PMID:22901814
- unc-55: (L2 larva Ce, in situ reporter) PMID:23376536; (L2 larva Ce, in situ reporter) PMID:9852581; 1 more
- F54F2.9: (adult Ce, in situ reporter) PMID:17244357; (L1 larva Ce, in situ reporter) PMID:17244357; 4 more
- spp-10: (adult Ce, in situ reporter) PMID:15338614; (larva Ce, in situ reporter) PMID:15338614
- daf-25: (Nematoda Life Stage, in situ reporter) PMID:21124868; (Nematoda Life Stage, in situ reporter) PMID:21124861
- npax-3: (L4 larva Ce, in situ reporter) PMID:17244357; (L1 larva Ce, in situ reporter) PMID:17244357; 5 more
- pelo-1: (larva Ce, in situ reporter) PMID:15338614; (adult Ce, in situ reporter) PMID:15338614
- rmd-6: (Nematoda Life Stage, immunohistochemistry) PMID:40838123
- mnk-1: (Nematoda Life Stage, in situ reporter) PMID:19528325
- perm-2: (Nematoda Life Stage, in situ reporter) PMID:30120927; (embryo Ce, in situ reporter) PMID:30120927
- T19H12.2: (adult Ce, RNA in situ) PMID:16854972
- abi-1: (Nematoda Life Stage, immunohistochemistry) PMID:19168673
- exc-1: (Nematoda Life Stage, expression assay) PMID:32860501; (Nematoda Life Stage, in situ reporter) PMID:27334269
- flh-3: (fully-elongated embryo Ce, in situ reporter) PMID:18794349; (L1 larva Ce, in situ reporter) PMID:18794349; 2 more
- W04A8.4: (Nematoda Life Stage, in situ reporter) PMID:21611156
- slc-46A: (L1 larva Ce, in situ reporter) PMID:17244357; (L2 larva Ce, in situ reporter) PMID:17244357; 3 more
- exc-4: (Nematoda Life Stage, in situ reporter) PMID:16737711; (Nematoda Life Stage, in situ reporter) PMID:14684823
- clh-1: (adult Ce, in situ reporter) PMID:10610763
- F26A3.5: (adult Ce, in situ reporter) PMID:11997343; (embryo Ce, in situ reporter) PMID:11997343; 4 more
- ceh-14 (LIM/homeobox protein ceh-14): (L3 larva Ce, in situ reporter) PMID:17244357; (all stages Ce, in situ reporter) PMID:11180807; 17 more
- flor-1: (Nematoda Life Stage, in situ reporter) PMID:37725647
- rab-5: (Nematoda Life Stage, in situ reporter) PMID:24595290; (Nematoda Life Stage, in situ reporter) PMID:22342749; 4 more
- C47D12.2: (Nematoda Life Stage, in situ reporter) PMID:21611156
- vps-34: (L4 larva Ce, northern) PMID:11927551; (adult Ce, northern) PMID:11927551; 6 more
- cth-2: (larva Ce, in situ reporter) PMID:15338614; (larva Ce, in situ reporter) PMID:21611156; 3 more
- sup-1: (larva Ce, in situ reporter) PMID:23051648; (embryo Ce, in situ reporter) PMID:23051648; 2 more
- F26A1.8: (larva Ce, in situ reporter) PMID:15338614; (adult Ce, in situ reporter) PMID:11997343; 1 more
- chtb-2: (larva Ce, in situ reporter) PMID:15338614; (adult Ce, in situ reporter) PMID:15338614
- ufd-3: (adult Ce, in situ reporter) PMID:15338614; (larva Ce, in situ reporter) PMID:15338614
- ccm-3: (L2 larva Ce, in situ reporter) PMID:17244357; (L3 larva Ce, in situ reporter) PMID:17244357; 9 more
- lipl-1: (larva Ce, in situ reporter) PMID:15338614; (adult Ce, in situ reporter) PMID:15338614

Structure: C. elegans anatomical entity
An anatomical entity of the nematode Caenorhabditis elegans.
Identifier: WBbt:0000100
Child terms with annotated genes: Cell (4923); Functional system (5725); Anatomy (5205); Nucleus (8)
